# hsa-miR-28-3p

Organism: Homo sapiens
Source: Enrichr library TargetScan microRNA 2017
Set type: predicted targets of a microRNA
Resource: http://www.targetscan.org/

Genes (1654):
LY75-CD302, SPTLC3, SPATA6, METTL8, SEC61A2, ZNF777, CEP126, STK38L, CDK19, ARL15, CXADR, RNMT, RSL1D1, PPARGC1B, TBX22, CCDC80, ZNF561, TMEM106B, CFAP300, MTMR6, KIAA1143, DCAF12L1, CIMAP1C, ELK3, PTAR1,
ATG12, TPCN2, FLVCR1, N4BP2L2, TSFM, NECAB1, SETDB2, PRPF19, E2F2, TAPBP, HSPA13, KPNA1, BBS1, PHF12, MAN1A2, TRMT2B, RAB3B, PLXDC1, GREM2, GAREM2, LMO7, KCNA1, TMEM220, KITLG, GOPC,
MATR3, APLF, SIRT5, PERP, ZBTB7B, CMPK1, CADM2, RAB11FIP4, SLITRK4, REXO1L1P, MSMB, AKAP17A, PPM1K, PCSK6, PFN2, FBXW2, GPX8, LRRC2, PI15, RGS7BP, ATF7, MYO10, ODAPH, CCDC71L, FGL2,
GABRB3, RNF125, RPGRIP1L, ZNF697, RBMS3, ST6GAL1, REPS2, FCHSD1, CAB39, HMBOX1, STYX, SLC26A8, TIA1, ADAM12, OSBPL9, PLEKHB2, DCC, SERF2, GALNT3, FAM161B, SIX4, CRPPA, MRPL15, CDC50B, BMPR2,
DESI1, U2SURP, MGAT4A, TTC9, VAPB, KCNG3, UBIAD1, TNPO1, SUZ12, LY6S-AS1, RASL12, AHCTF1, PARP14, GORAB, AKAP5, DCBLD2, ITPR3, ARHGAP32, MGA, TTC28, ASCC3, PRR11, MSR1, BCLAF1, TFEC,
ADSS2, CPNE3, SPIN4, ARHGEF6, SRP9, RNF213, ATP7A, AP3S2, PCDHA9, EYA1, FAM53C, ZNF780A, VPS36, RAB8B, HELLS, TYW5, NEK1, RNASEL, CD200R1, REC8, LMNTD1, FAT3, HBP1, SERTAD1, SCN5A,
CYP19A1, PDE11A, FREM1, SHROOM4, ELOA, WDFY1, RNF222, BACE1, PUM1, WDFY3, ASB1, CCDC191, ACAP2, KDM5A, TPM3, GABRA1, PEA15, FMNL3, VGLL1, ACSS3, METTL22, TMTC1, ZC4H2, TRIM2, ELOVL5,
ST8SIA4, SLC26A2, RBMXL1, EPB41L4B, EOLA1, SLC12A2, ZNF681, YAF2, DHFR, ABHD5, ATXN7, KCNJ16, GABRG1, YIPF6, KLHDC1, HBEGF, DCUN1D5, PPM1L, ELF2, SLC15A5, PARP9, SNRNP48, ALG10B, FRMD4A, UBE4A,
CFAP97, PDCD2, ITPR1, PCDHA12, ARTN, RAD51D, RPS6KA6, GDAP2, LRRC15, GIGYF1, ASB9, NPLOC4, SPATA12, TMEM196, NUP133, PSMC2, TBL1XR1, UBN1, FOXP2, CCDC126, SNAP23, BMP6, SUGT1, SLC2A5, FMN1,
YPEL5, ZCCHC24, ANO6, HTR1F, ZNF227, NR3C2, GPD1L, FAM169A, PLAAT5, UTP23, SEZ6L, PHYHIPL, UNC5D, PCGF5, TMEM170B, RAPGEF4, C8orf82, ZNF572, PRKAA1, SMARCA1, PHACTR4, EPHB2, NPHP1, MCTP2, SPTBN1,
RNF182, MXD1, ZNF431, CNPY1, MOAP1, ZNF445, PIP4K2A, ARHGAP28, POC1B-GALNT4, ENC1, CD200, CPM, TOP3A, SLC35E3, TP63, PCP4L1, NR4A2, HS2ST1, ISCU, RAD52, COPZ1, PNP, RUBCNL, HFE, CHODL,
TMX1, SKA1, HOXC10, ULBP1, XRN1, PABIR3, PDE7A, PNPLA3, KCNE1, ENPP4, HUWE1, ARX, FOXE1, VAMP7, PCDHA6, NPHS2, UBE2B, SIMC1, ABCA5, CFTR, JPT1, PCDHA8, NAA15, MCMDC2, UBE2J1,
DAZ1, DPY19L2, KCTD12, LEFTY2, SMAD4, STK26, BEST3, RSPH1, SYPL2, RIOK2, WASL, PGRMC2, SREK1IP1, DNAJC6, NEDD4, MTUS2, ZBTB10, DTNA, SRD5A1, ERLEC1, FNDC3A, PAQR5, RGS5, PAPOLB, SUGCT,
EIF4A3, SPTSSA, KSR2, SPECC1L, PDE1A, SRSF1, SUMO3, ACBD7, NDFIP2, SAP130, GLP1R, RNF40, TMEM135, ASH1L, CHRNA5, SBK1, TMEM88, PTPRJ, BKGD, TRERF1, C1orf141, G3BP2, FBXL7, MTHFS, ADAM11,
MAGEE2, HTR2C, SHOC2, C1orf56, FBXO48, BMP7, C11orf58, FZD3, FLG, SPTSSB, FBXL20, NRGN, CARF, EDA, OSBPL3, AGPS, ZNF106, ZFP91, CYBC1, DYRK1A, WWTR1, RHBDD1, PFKFB2, DHTKD1, ILDR2,
MYLK3, CES3, DAZ3, UBR3, GPR85, ARHGEF12, CACNA1G, RB1, RPUSD4, NAB2, MEIS1, CAPRIN1, AHCYL2, CTTNBP2, DORIP1, PGR, CTNS, ARSJ, C11orf87, SMU1, PRUNE1, PKD2, SLC31A2, TOP2A, CCDC40,
MAGI2, BHLHE41, ZFR2, ARL1, STARD4, SLC39A8, SLC38A2, PAPOLA, HSD17B11, PRICKLE2, KHDRBS2, GLIS3, RASGEF1A, DMD, LUC7L2, LAMP2, COL6A3, CSRP1, ATP11C, GUCY1A1, POLR2M, ELOVL6, MTFR1, GGCX, TAB3,
MYO3B, PPP4R4, USP22, SENP2, NUTF2, SASH1, TMOD2, ZNF678, RIMOC1, XIAP, GPX7, DNAJA2, RNF138, ZC3H12C, KAT6A, PEX14, ANGEL2, LCP2, PPP1R15B, EYS, CAVIN4, TPR, DPP8, OSGIN2, IQCH,
DGKB, BLTP3A, ZCCHC13, NEGR1, PHIP, DRC9, CNNM3, ACOT13, MEMO1, CCDC9B, CASP10, NAA38, FBXO38, PFKM, ELF1, PLEKHG5, TAOK1, KPNA4, ZNF346, MCTS1, EIF1AY, SPCS3, KLHL12, KCTD16, BBS9,
BTBD1, LUZP1, TXLNB, SUMO4, JADE3, FOXP1, FECH, UBE2H, PRRC2C, LMO4, MYO1C, ZNF483, PGAM1, ARID2, XK, PLCD3, FAS, TENT4B, NME6, MR1, LGI2, IL17RD, MYSM1, SYNPR, CELSR2,
VNN1, GLB1L3, PCDH7, MCM9, INO80D, ZNF714, FAM107B, ACVR2B, YRDC, SLC47A1, TBC1D8B, CTC1, PRR14L, CSKMT, ITGAL, ZNF704, SLC1A2, NARS2, NAIP, NTRK2, PTPN22, GSTA4, AZI2, CCPG1, SNAP29,
PKNOX2, DCX, S1PR3, HNRNPA2B1, ZNF320, EBF1, MYO19, GASK1B, PCYT1B, CSNK1A1, GK, INSYN2A, ANKRD36B, STXBP4, DAZ4, MUC15, CENPQ, KCND2, SYT14, RALGPS2, TGIF1, MRPS14, PABPC4L, RBM8A, MTDH,
NEK4, STAU2, ARHGAP12, GFPT2, RTKN2, BRIP1, ZNF649, CDKN2B, VAPA, NEK9, SEMA6D, ZIC1, ANKUB1, IGF1, GSG1, MPP3, AKAP6, GNA13, NFE2L1, ZNF595, STX6, LNPK, MEP1A, GBP4, KREMEN1,
PODXL, ZXDB, GNL3L, GTF2H1, MRPL17, PLEKHM3, WDR35, SLC28A3, KMT5B, HNRNPA3, LCOR, KRAS, ALG13, PLAC4, KIT, CLNK, NAA30, FAM216B, ADAT1, PRR14, TRAF6, GRPEL2, THEMIS, TOX, CCDC121,
SSPN, STK3, FIGN, KLHL24, AGL, IGSF3, MTMR7, SIX2, USP6, LRRTM3, CTBS, OLIG3, PSME3, SYNJ2, MRGBP, ZC3H7B, HMGCR, CDCA7L, ZBTB39, SERP1, ZNF208, SRSF6, ERC1, IRAK3, GAN,
ZHX1, CD5, TAOK2, HDAC2, EXPH5, TMEM9B, SHQ1, PTPN3, ALPK1, PCDHA4, CENPA, CDK1, ANKRD49, TTBK1, DSEL, MID2, SELPLG, DNAJC27, VSTM2B, ZNF100, RNF180, TLE6, SEMA3D, PCDH15, USP4,
TMEM33, VDAC2, TRPA1, CPSF6, RRS1, SENP1, CHIC1, USF3, DBT, SHISA6, CAV2, CHST1, VPS26A, ATP1B4, CYLC2, CREBZF, OTOR, ZNF652, ADRB1, RBMX, RGN, GIPC3, ZC3H6, FSAF1, MEX3B,
TOR1AIP2, ATF1, SOX6, LIN28B, ING1, PPP3R2, TMEM236, APH1B, CELF1, MSI2, RNF11, ENTPD7, ABHD2, KCNA3, CRISPLD1, DENND1B, LYPD5, CYP51A1, SUSD3, SH3D19, CPEB3, CFL2, IL1A, SGCD, PDK3,
MNT, OLFM4, PROK1, L3MBTL1, PRRG1, SOCS6, CRAMP1, ROR1, STK17A, ANKS1B, HPCAL4, MC2R, PTPRB, QKI, MTMR3, PHYH, CBX5, CSNK1A1L, CACNB4, TXNDC17, SLC26A7, RIMKLA, KL, SAMTOR, ZNF37A,
TANK, CD302, UHMK1, ARL5B, LTB4R, SCNN1G, FAM217B, SACS, SNTB2, GYG2, PLEKHG2, TRMT9B, DIP2B, GNPDA1, RELL1, UBN2, TMPRSS11A, HS3ST4, SPTLC2, SIRPB2, ZDHHC17, MSL2, GCLM, PTPN1, ZIC3,
OSBPL8, HMGCLL1, STRN, TIGAR, MYLIP, IFT57, API5, RPRD2, S100A7A, OPRK1, RAP1GAP2, TBC1D5, CEP120, ZNF470, PTPN12, SIRPB1, TRAF3, CYBB, UBE2K, CCDC39, PJA2, DNAAF9, CCNC, PHF21B, VGLL3,
MAF, MAP3K2, F13A1, KRT38, SRP19, NR1D2, RUNX1, ARPIN-AP3S2, PTPN14, DRC11, CD48, CD274, PPP1R9A, PIK3CG, RBMS1, LRP11, ZMPSTE24, DEPDC1, JOSD1, STK35, MAP2K4, DNM3, ZMAT3, UCHL5, NUFIP1,
PARVA, SELENOH, BCKDHB, UTP15, TTPAL, SAMD12, PNLIP, TNRC6B, C2orf72, ADH5, GPR180, UTP11, ADAM18, KANK4, INHBA, HOOK3, ABCC9, WFIKKN2, ADGRE2, AQP4, RALGAPB, IDH1, TTC32, CSRNP3, ERICH3,
CFAP65, COG6, B3GALNT2, NHSL1, EYA3, MAP2, ABCB5, HLF, HAND2, PLEKHA8, PRKCQ, CD84, STS, SREK1, DTWD2, NWD2, PMPCB, TMEM266, AP5Z1, CDK6, MARK4, NFYB, CLSTN2, IKZF1, PARL,
RSPO3, PHF8, PCMTD1, TMEM232, SMAP1, NR4A3, BCAP29, PTPN11, KLF8, MAP1B, SCN8A, SLC35B4, PRKG2, MBL2, ZCCHC18, USP32, ACBD5, SLC6A15, UQCRB, ACAD11, TMOD3, PTBP1, AKTIP, GTF2H5, EPB41L5,
KLHL28, IMPA1, DROSHA, GTF3C2, TRPC3, ZNF268, CERS6, ZC2HC1A, F2R, NWD1, ADCY2, SLC39A9, SMAD3, CTXN2, PNKD, PGAM4, INTS8, EID1, VCF1, TRIM59, C2CD5, MICAL3, ATXN10, CLEC2D, RCBTB1,
ERBB4, AAK1, PDLIM5, MMAA, FKTN, DCLRE1C, TPH2, AGA, PGGT1B, DACT3, FAF2, KCNK5, ZNF585A, RAPGEF6, CCSER2, F2RL2, CNGB1, USP53, KLHL6, SOS1, CDC50A, ZFY, UTP14C, ARPP19, FBXO40,
SERINC1, TRMT1L, PEAK1, MAPDA, RFX4, ADNP, MIB1, HAUS2, KBTBD8, MTCL3, FAM114A1, PEX19, ERLN, KIAA0408, BTC, DDX60, DYRK2, SIKE1, IRF4, TPM4, PTPMT1, CBLL1, FNBP1L, SRFBP1, LIN54,
MAP9, ACSL4, MAOA, TRIB2, EGR2, ATXN1, IRX2, ZNF557, C6orf118, HOXD8, HGSNAT, TBX21, USP47, RNF207, NR2E1, GPR155, FOXN3, NXT2, FUBP3, MBNL3, ST8SIA3, NIPA1, FBXL17, PPIL2, ARMCX3,
DIDO1, PCDHAC1, SLC30A7, MYEF2, PEX3, C21orf91, PNLIPRP3, BCL2L15, ESM1, TARDBP, KCTD15, MGP, RAB2B, PAN3, ARID5B, CREM, PSMD5, SLC35F6, UNKL, RAP2C, RPL27A, ANKRD30B, NOTCH2NLA, PYROXD1, CCNE2,
ZNF10, ATP6V1C1, ONECUT2, FRZB, BMPR1A, COL24A1, PARP8, RNF168, PHACTR2, OPA1, PARPBP, PINK1, XPC, ZNF776, FAM168B, ATP2A2, ATP5MC3, CALD1, KIAA0825, LRRC52, SLC44A1, ADGRL3, RNPS1, TBC1D19, YWHAH,
CBFA2T2, KRT77, ADAM17, MTCL1, CHM, PAX6, CGGBP1, CCNG2, TMEM185B, LYRM2, CNOT7, TASOR, AARSD1, PHC3, PURG, ZNF608, MARCHF6, TET2, CDH12, AMMECR1, KLHL42, GRIN3A, TNFRSF8, ZKSCAN3, C1QTNF6,
ATM, IGF1R, NFATC1, PARS2, ATP6V1G1, ENSA, CTSV, ZNF585B, SNAP25, P2RY14, PRRX1, NT5DC3, TENT2, SORCS1, CNOT6, FOS, OFD1, ADGRA2, RPL36A, VSX2, LRRFIP2, ZC3H13, ZSCAN25, POGK, TP53BP2,
BRWD3, DDIT4L, KYNU, CSGALNACT1, PRRC1, FLG2, CSNK1D, SKP1, KRR1, SLC22A15, DNPH1, F11, MKLN1, BIVM, ICOS, ZNF614, VPS50, HS3ST3B1, MID1, SCRN1, ZNF676, APOBEC3D, C18orf63, PPFIBP2, PHF14,
AARD, NSUN7, PCF11, SLC23A1, GPRASP3, GSPT1, SMC1B, GPR137C, CREBRF, AADACL3, ASB4, WDR7, POLR2D, PAG1, FIGNL1, PTP4A2, ADAMTS5, TTC23, AKT3, GABRA4, PABIR1, POLI, USP45, ANTXR2, RND3,
LRBA, GALNT10, LPP, ATP5PB, TBC1D12, PUS10, NPTN, CDH6, TMEM43, GP1BA, PRTG, PDLIM4, WDR59, RUFY3, ANO3, PAK2, RBPMS, ZBTB33, ST6GAL2, CNDP1, DDX42, CEBPA, ZNF721, FAM76A, TREM1,
ELL, SPATA9, INPP5E, TRPS1, ZBTB24, SORL1, TSHR, ARK2C, ERC2, CDADC1, SAMD5, MRE11, PRAMEF14, DGKE, JMY, XRCC3, LMO3, STX11, THPO, ORC2, CCDC6, RBFOX1, GAS2, KDELR2, SOBP,
GCNT2, GRIA2, PPP2R5C, LONRF1, TNK1, INSIG1, SAXO6, SRP14, SOAT1, CACHD1, XPR1, SCN9A, GALNT4, GNRHR, TMEM167B, RNF38, NHLRC3, ASPN, FOXO3, MED29, COXFA4L3, SNX19, SLAMF7, HOXC13, SH3TC2,
SLC38A1, PWWP2A, FNDC3B, AARS2, MIMS1, BNC2, G6PC1, PPM1A, LRATD1, ISM1, TRAT1, PRPF40A, RNF216, AGRN, CTNND2, TPRG1, WASF2, VCAN, ABCD4, ARIH1, LYSMD3, ZNF184, HNRNPA0, SS18, SMYD1,
NUDT19, DDX60L, TGFA, SMCR8, RUNX1T1, EXOC3-AS1, DTHD1, PAX3, FAM133A, EEF2K, RNF212, RBMS2, UBXN2A, SHISA9, SPRY3, ZNF805, C6orf89, KDSR, PHF20L1, DYNLL2, ZBTB34, EFEMP1, JADE1, RMI1, PCSK1,
GJA3, PASD1, CACNB2, DPH6, DCLK3, DPYSL2, VIM, CASQ2, CYP1B1, NFIA, FDX1, ELAC2, ATAD1, TNS1, PCDHA10, MYO6, PIP5K1B, KIF5C, SLC26A3, GCNT1, TTC33, CREBBP, PIKFYVE, OLFM1, EDEM1,
OSTC, SPRTN, LCORL, SH2B3, MESD, DAZ2, FGD6, POU4F1, CYP4V2, LMTK2, AFG1L, SMIM12, KCNH1, AKAP11, ITPR2, OTUD3, DCLK1, CLDN12, HHLA1, PCDHAC2, ABHD18, FAM167A, TTC14, RNF169, STXBP5L,
CEP85L, CTSO, ARLN, CTSK, BAALC, KLHDC10, MPHOSPH8, SMAD2, KLF12, ESYT2, CDSN, FCRL1, NSF, TCAIM, CALML4, GEN1, VWA5A, MIOS, NDP, UBE2V2, LRRC58, RAB18, PAPSS2, NANOS1, KCNMA1,
DHX33, ACTR8, SSX2IP, SLC7A2, MAST4, POLR2C, PLPP5, AUTS2, NAV2, LRPAP1, AGGF1, CIAO1, HEY2, ARHGAP29, PCDHA13, RSBN1L, PLA2G4F, PRMT3, NEBL, KCNN3, ST8SIA1, RBBP4, SRI, GPC6, SCAMP1,
RAB11FIP5, METAP1, EIF4G2, CLEC5A, KBTBD3, SNX16, SLC5A3, SLC24A2, TRIM33, PAK5, TEX2, MED13, CNKSR2, PREPL, EPM2AIP1, NIN, TMEM233, MAFG, MTMR10, NME1, DESI2, USP15, SLC7A14, RNF8, NDRG3,
PALLD, EBF3, NMNAT2, CMKLR1, AKAP7, CHN1, ZDHHC21, PCDHA2, SRXN1, PTGER3, LRATD2, TMEM64, AGBL1, UBAC2, ST8SIA2, MTURN, CLYBL, SZRD1, OPA3, TXNDC16, ZHX3, RARRES1, SLAIN2, H1-1, TTC19,
IL6ST, BLOC1S6, RHOU, GLG1, ATXN7L1, DPH5, SYTL4, RFC1, EXOC5, CC2D2B, PDXK, LPIN2, HABP4, TENT5A, CBX4, LYPLA1, STEAP2, CCBE1, DISC1, MRPL42, ANKRD46, DEFB132, PRKD3, ACVR1B, BCCIP,
NUP153, CSTF2T, ELOVL7, FOXL2NB, LIN7C, ZNF280B, TBX19, MEX3A, KLF11, NEUROG2, PRKCI, LUZP2, REST, RAB33B, PDK4, PCDHA7, BRD3, NIP7, SETBP1, TSC1, ESRRB, TDG, HYCC2, CFAP61, SMC5,
PLSCR4, SGMS2, BACH1, CYP27C1, AK3, ZBTB14, PLN, PRAMEF13, SHROOM2, ZNF260, MCM4, DYNLT5, VCPIP1, LRRC8B, ZFYVE21, FARP1, HEATR1, ANKRD1, HSF2BP, PCYOX1, CR1, PKIB, YWHAB, PPP1R11, USP30,
MTR, CBL, TCP11L1, ZBTB8A, AIDA, ERCC4, MAGEB16, SLC37A3, NAALADL1, NAA50, FRMD7, KCNQ3, APBA2, UNC5C, BMS1, COLGALT2, TREML4, EDARADD, FUT9, CYP3A5, SLC30A6, RRP15, CCER1, DAZL, LCP1,
UPF2, HNRNPDL, RPS6KA3, LORICRIN, RAC1, SPIRE1, TNFAIP1, TSPAN17, PDE5A, CFAP418, GCOM1, PRKAB2, PLAG1, UBA5, LIX1, UBE2R2, BNIP2, CACUL1, RC3H1, PLSCR1, LARP1B, TRUB1, ATL2, TYW3, GNAI1,
DRC8, TOR1AIP1, PIK3R1, CELF2, BRWD1, NLN, LRCH2, SPIN1, EHMT1, FUNDC2, AP5M1, TSLP, DENND6A, NFIX, CDC42, DENND11, BORCS7, TBC1D30, SRSF10, KLF17, BCL2L14, ERAP1, PRKAA2, CYP2B6, DPY19L4,
ARGFX, CMBL, QRSL1, TCERG1, RAP2B, HMGA2, ABLIM3, AMBN, CYP2C9, BCL11A, TM2D2, LATS2, SMG1, IFRD1, PXMP4, DLL4, SPRED1, EMP1, TMX3, PLCB1, PAFAH1B2, PCDHA1, ACSL3, TRANK1, SOD2,
JAKMIP3, SLC31A1, GIMAP2, FRMPD2, PCDHA3, PCDHA11, STAU1, ZYG11B, GABARAPL1, IPO9, ALDOB, ZNF250, TUB, DZIP1L, ARF6, TIMM8A, RBM27, HUNK, SERBP1, EIF4H, TMEM25, PLEK, WIPF2, MOB1B, SASS6,
ATP5F1A, PNMA2, LAMC1, ELL2, CEP44, PCDHA5, PSMB6, CAND1, CLHC1, IMPACT, TMEM200A, UNC45B, EPHA5, SYCP2, PCDHB13, SERPINB5, EPG5, ANXA1, COL8A2, TADA2B, NSD2, IL17RB, POLR1D, TMLHE, WDR89,
LYRM7, SGTB, KLK2, FLT1, RBM24, PSD3, FAM13B, POU3F4, SCAI, SLC2A12, MINAR1, ANKRD12, DDX6, ST20-MTHFS, DIS3, WDR36, SETX, LRRFIP1, THAP2, SEC24A, GCM1, STRIP2, GSTCD, VSIG4, FRMPD4,
CLDN16, ATG14, MBD1, SKIC3
